GO term: positive regulation of autophagosome assembly
Species: Drosophila melanogaster
Database: Gene Ontology annotations
Description: Any process that activates or increases the frequency, rate or extent of autophagic vacuole assembly.
Identifier: GO:2000786
Synonyms: positive regulation of autophagic vacuole assembly; positive regulation of autophagosome biosynthesis; positive regulation of autophagosome formation
Parent terms: is a positive regulation of macroautophagy; is a positive regulation of vacuole organization; is a positive regulation of organelle assembly; is a regulation of autophagosome assembly
Regulates: positively regulates autophagosome assembly
Aspect: biological process
Evidence codes: IBA biological aspect of ancestor; IMP mutant phenotype; ISS sequence or structural similarity

Genes annotated directly (4):
- AMPKalpha (AMP-activated protein kinase alpha subunit): involved in, ISS PMID:36493962
- Synj (Synaptojanin): involved in, IMP PMID:28331029
- Rab3GAP1 (RAB3 GTPase activating protein subunit 1): involved in, IBA
- Aduk (Another Drosophila Unc-51-like kinase): involved in, IMP PMID:27717182
